Organism: Xenopus tropicalis
Source: Gene Ontology annotations
Aspect: cellular component
Evidence codes: IBA biological aspect of ancestor

Genes annotated directly (2):
- naa20: part of, IBA
- naa25: part of, IBA

GO term: NatB complex
A conserved complex that catalyzes the transfer of an acetyl group to the N-terminal residue of a protein acceptor molecule that has a Met-Glu, Met-Asp, Met-Asn, or Met-Met N-terminus. In Saccharomyces the complex includes Nat3p and Mdm20p.
Identifier: GO:0031416
Synonyms: N-terminal acetyltransferase B complex
Parent terms: is a N-terminal protein acetyltransferase complex
